Organism: Xenopus tropicalis
Source: Alliance of Genome Resources disease annotations
Evidence codes: IEA electronic annotation

Associated genes (1):
- rsph1 (radial spoke head component 1): implicated via orthology, IEA based on RSPH1 (Hsa)

Disease: primary ciliary dyskinesia 24
A primary ciliary dyskinesia that is characterized by autosomal recessive inheritance with sinopulmonary infection and subfertility and has material basis in homozygous or compound heterozygous mutation in the RSPH1 gene on chromosome 21q22.
Identifier: DOID:0110628
Synonyms: CILD24; CILIARY DYSKINESIA, PRIMARY, 24, WITHOUT SITUS INVERSUS; RSPH1-RELATED CONDITION
Parent terms: is a primary ciliary dyskinesia
